# cataract 9 multiple types

Organism: Homo sapiens
Source: GenCC gene-disease validity submissions

Genes (1):
- CRYAA (crystallin alpha A): strong (autosomal dominant, Ambry Genetics); strong (autosomal dominant, Labcorp Genetics (formerly Invitae)) PMID:9023351 PMID:9467006; definitive (autosomal recessive, G2P) PMID:9467006 PMID:11006246; definitive (autosomal dominant, G2P) PMID:19182255

Identifier: MONDO:0011413
